# RNA (guanine-N7)-methylation

Organism: Schizosaccharomyces pombe
Source: Gene Ontology annotations
Aspect: biological process
Evidence codes: IBA biological aspect of ancestor; IEA electronic annotation

The addition of a methyl group to the N7 atom in the base portion of a guanine nucleotide residue in an RNA molecule.

Genes annotated directly (2):
- trm8 (tRNA (guanine-N7-)-methyltransferase catalytic subunit Trm8): involved in, IBA
- trm82 (tRNA (guanine-N7-)-methyltransferase subunit Trm82): involved in, IEA

Further genes annotated to more specific terms (2):
pcm1, bud23

Identifier: GO:0036265
Parent terms: is a RNA methylation
Child terms with annotated genes: rRNA (guanine-N7)-methylation (1); tRNA (guanine-N7)-methylation (2); RNA 5'-cap (guanine-N7)-methylation (1)
